Organism: Mus musculus
Source: Gene Ontology annotations
Aspect: biological process
Evidence codes: IBA biological aspect of ancestor; IEA electronic annotation; ISO sequence orthology

Genes annotated directly (4):
- Cdkn2d (cyclin dependent kinase inhibitor 2D): involved in, IEA; ISO
- Cyp24a1 (cytochrome P450, family 24, subfamily a, polypeptide 1): involved in, IBA; IEA; ISO
- Cyp27b1 (cytochrome P450, family 27, subfamily b, polypeptide 1): involved in, IBA; ISO; IEA
- Spp1 (secreted phosphoprotein 1): involved in, IEA; ISO

Genes annotated directly: involved in, IEA (12):
- Alpl (alkaline phosphatase, liver/bone/kidney)
- Bmp7 (bone morphogenetic protein 7)
- Kl (klotho)
- Phex (phosphate regulating endopeptidase homolog, X-linked)
- Pth (parathyroid hormone)
- Slc22a4 (solute carrier family 22 (organic cation transporter), member 4)
- Stc1 (stanniocalcin 1)
- Stc2 (stanniocalcin 2)
- Tgfb1 (transforming growth factor, beta 1)
- Tpcn2 (two pore segment channel 2)
- Trim25 (tripartite motif-containing 25)
- Tyr (tyrosinase)

Further genes annotated to more specific terms (13):
Ncoa3, Cdon, Pdia3, Sfrp1, Gprin3, Penk, Kdm6a, Casr, Vdr, Ubr5, Fes, Pim1, Gdap1

GO term: response to vitamin D
Any process that results in a change in state or activity of a cell or an organism (in terms of movement, secretion, enzyme production, gene expression, etc.) as a result of a vitamin D stimulus.
Identifier: GO:0033280
Synonyms: response to calciferol
Parent terms: is a response to vitamin; is a response to lipid; is a response to oxygen-containing compound
Child terms with annotated genes: cellular response to vitamin D (16)
